microRNA set: GO0060948 cardiac vascular smooth muscle cell development
Species: Mus musculus
Database: miEAA, miRWalk GO mature

microRNAs (13):
mmu-let-7b-5p, mmu-miR-146a-5p, mmu-miR-150-5p, mmu-miR-16-5p, mmu-miR-17-5p, mmu-miR-20b-5p, mmu-miR-297a-5p, mmu-miR-340-5p, mmu-miR-34a-5p, mmu-miR-362-5p, mmu-miR-425-5p, mmu-miR-9-5p, mmu-miR-93-5p
